GOBP_FLOOR_PLATE_DEVELOPMENT
Homo sapiens, MSigDB 2026.2.Hs, GO biological process

floor plate development

Exact source: GO:0033504

Members (5):
CHRD COBL FOXB1 GLI2 STIL
